Organism: Homo sapiens
Source: Harmonizome dataset GO Molecular Function Annotations 2015
Set type: molecular function

Genes (180):
ACAD10, ACAD11, ACAD8, ACAD9, ACADL, ACADM, ACADS, ACADSB, ACADVL, ACAT1, ACBD3, ACBD4, ACBD5, ACBD6, ACBD7, ACOT7, ACOX1, ACOX2, ACOX3, ADH4, AGPS, AIFM1, AIFM2, AIFM3, ALAS2,
ALDH1A3, ALDH6A1, ALDH9A1, AOX1, ASPDH, ATAT1, BDH2, CAT, CBR3, CBR4, CHDH, COQ6, CREG1, CREG2, CRY2, CRYL1, CRYM, CRYZ, CRYZL1, CTBP1, CTBP2, CYB5R3, CYB5R4, CYBB, D2HGDH,
DAO, DBI, DECR1, DHCR24, DHFR, DHFR2, DHODH, DHTKD1, DLD, DPYD, DUOX1, DUS1L, DUS2, DUS3L, DUS4L, ECI2, EHHADH, ETFA, ETFDH, FASN, FMO1, FMO2, FMO3, FMO4, FMO5,
FOXRED2, G6PD, GALE, GAPDH, GAPDHS, GCDH, GCH1, GCLC, GFER, GFUS, GLUD1, GLYR1, GMDS, GPD1, GPD1L, GRHPR, GSR, H6PD, HACL1, HACL2, HADH, HADHA, HADHB, HAO1, HAO2,
HIBADH, HMGCL, HMGCR, HPGD, HSD11B2, IDH1, IDH2, IDH3A, IDH3B, IDH3G, IVD, KCNAB1, KDM1A, KDM1B, KMO, LDHB, LDHD, LTAP1, MAOB, MDH1, ME1, ME2, ME3, MICAL1, MICAL2,
MICAL3, MIOX, MTARC1, MTARC2, MTHFR, MTO1, MTRR, NDOR1, NDUFA9, NDUFS2, NDUFV1, NNT, NOS1, NOS2, NOS3, NOX1, NOX4, NOX5, OGDH, OGDHL, PARP1, PGD, PHGDH, PNPO, POR,
PPOX, PRODH, QDPR, SCP2, SDHA, SIRT1, SIRT2, SIRT3, SIRT4, SIRT5, SIRT6, SIRT7, SOAT1, SOAT2, SORD, SPR, SQLE, SUOX, TGDS, TH, TP53I3, TXNRD1, TXNRD2, TXNRD3, TYW1,
TYW1B, UGDH, UXS1, WWOX, XDH

Gene list: coenzyme binding
Interacting selectively and non-covalently with a coenzyme, any of various nonprotein organic cofactors that are required, in addition to an enzyme and a substrate, for an enzymatic reaction to proceed. (Gene Ontology, GO_0050662)
Link: http://amigo.geneontology.org/amigo/term/GO:0050662
